Organism: Caenorhabditis elegans
Source: Alliance of Genome Resources disease annotations
Evidence codes: IEA electronic annotation

Associated genes (1):
- clc-5 (Clc-like protein 5): implicated via orthology, IEA based on Pmp22 (Mmu)

Disease: Charcot-Marie-Tooth disease type 1E
A Charcot-Marie-Tooth disease type 1 that has material basis in autosomal dominant mutation in the peripheral myelin protein-22 gene (PMP22).
Identifier: DOID:0110153
Synonyms: Charcot-Marie-Tooth disease and deafness; Charcot-Marie-Tooth disease-deafness; Charcot-Marie-Tooth disease, demyelinating type 1E; Charcot-Marie-Tooth neuropathy and deafness, autosomal dominant; CMT1E; deafness with Charcot-Marie-Tooth disease
Parent terms: is a Charcot-Marie-Tooth disease type 1; is a autosomal dominant disease; is a sensorineural hearing loss
